# LINC02601

Organism: Homo sapiens
Source: Enrichr library lncHUB lncRNA Co-Expression
Set type: genes whose expression correlates most with the named gene across public RNA-seq samples
Resource: https://amp.pharm.mssm.edu/lnchub/

Genes (100):
- NDUFAF3 (NADH:ubiquinone oxidoreductase complex assembly factor 3)
- OXLD1 (oxidoreductase like domain containing 1)
- EMC6 (ER membrane protein complex subunit 6)
- ZNF688 (zinc finger protein 688)
- PNKP (polynucleotide kinase 3'-phosphatase)
- TRIR (telomerase RNA component interacting RNase)
- ELOB (elongin B)
- C12orf57 (chromosome 12 open reading frame 57)
- NDUFA3 (NADH:ubiquinone oxidoreductase subunit A3)
- DALRD3 (DALR anticodon binding domain containing 3)
- CATSPERH (catsper channel auxiliary subunit eta)
- SCAND1 (SCAN domain containing 1)
- ZNF358 (zinc finger protein 358)
- RNASEH2C (ribonuclease H2 subunit C)
- DMAP1 (DNA methyltransferase 1 associated protein 1)
- CCDC142 (coiled-coil domain containing 142)
- NPRL3 (NPR3 like, GATOR1 complex subunit)
- WDR83OS (WD repeat domain 83 opposite strand)
- PGLS (6-phosphogluconolactonase)
- ARIH2OS (ARIH2 opposite strand lncRNA)
- POLR2J (RNA polymerase II subunit J)
- MRPS26 (mitochondrial ribosomal protein S26)
- BLOC1S1 (biogenesis of lysosomal organelles complex 1 subunit 1)
- KLHDC9 (kelch domain containing 9)
- NDUFA13 (NADH:ubiquinone oxidoreductase subunit A13)
- C1orf35 (chromosome 1 open reading frame 35)
- RNF25 (ring finger protein 25)
- METTL26 (methyltransferase like 26)
- DNAJC4 (DnaJ heat shock protein family (Hsp40) member C4)
- FDX2 (ferredoxin 2)
- NR2C2AP (nuclear receptor 2C2 associated protein)
- PAM16 (presequence translocase associated motor 16)
- ZNF205 (zinc finger protein 205)
- DNAJC30 (DnaJ heat shock protein family (Hsp40) member C30)
- FLYWCH2 (FLYWCH family member 2)
- TSR3 (TSR3 ribosome maturation factor)
- PTOV1 (PTOV1 extended AT-hook containing adaptor protein)
- MRPL28 (mitochondrial ribosomal protein L28)
- ATP5MJ (ATP synthase membrane subunit j)
- ROMO1 (reactive oxygen species modulator 1)
- CDPF1 (cysteine rich DPF motif domain containing 1)
- MYG1 (MYG1 exonuclease)
- BOLA1 (bolA family member 1)
- PAXX (PAXX non-homologous end joining factor)
- MZT2B (mitotic spindle organizing protein 2B)
- ANTKMT (adenine nucleotide translocase lysine methyltransferase)
- TRPT1 (tRNA phosphotransferase 1)
- MBLAC1 (metallo-beta-lactamase domain containing 1)
- AURKAIP1 (aurora kinase A interacting protein 1)
- NDUFA11 (NADH:ubiquinone oxidoreductase subunit A11)
- GADD45GIP1 (GADD45G interacting protein 1)
- NDUFB10 (NADH:ubiquinone oxidoreductase subunit B10)
- HEXIM2 (HEXIM P-TEFb complex subunit 2)
- NDUFB1 (NADH:ubiquinone oxidoreductase subunit B1)
- BANF1 (barrier to autointegration nuclear assembly factor 1)
- UBL5 (ubiquitin like 5)
- EMC9 (ER membrane protein complex subunit 9)
- CCDC124 (coiled-coil domain containing 124)
- GPR137 (G protein-coupled receptor 137)
- POLR2I (RNA polymerase II subunit I)
- COMMD4 (COMM domain containing 4)
- MCRIP1 (MAPK regulated corepressor interacting protein 1)
- NAA38 (N-alpha-acetyltransferase 38, NatC auxiliary subunit)
- WDR83 (WD repeat domain 83)
- ZNF414 (zinc finger protein 414)
- FASTK (Fas activated serine/threonine kinase)
- ZNHIT2 (zinc finger HIT-type containing 2)
- PHKG2 (phosphorylase kinase catalytic subunit gamma 2)
- NBDY (negative regulator of P-body association)
- PPP1R35 (protein phosphatase 1 regulatory subunit 35)
- PGP (phosphoglycolate phosphatase)
- CCDC12 (coiled-coil domain containing 12)
- MYL5 (myosin light chain 5)
- TCEA2 (transcription elongation factor A2)
- IFT43 (intraflagellar transport 43)
- BCL7C (BAF chromatin remodeling complex subunit BCL7C)
- NDUFB7 (NADH:ubiquinone oxidoreductase subunit B7)
- NDUFA7 (NADH:ubiquinone oxidoreductase subunit A7)
- BRICD5 (BRICHOS domain containing 5)
- FMC1 (formation of mitochondrial complex V assembly factor 1)
- BAD (BCL2 associated agonist of cell death)
- RFXANK (regulatory factor X associated ankyrin containing protein)
- NDUFB11 (NADH:ubiquinone oxidoreductase subunit B11)
- FUZ (fuzzy planar cell polarity protein)
- NDUFS8 (NADH:ubiquinone oxidoreductase core subunit S8)
- G6PC3 (glucose-6-phosphatase catalytic subunit 3)
- VCF2 (VCP nuclear cofactor family member 2)
- C19orf53 (chromosome 19 open reading frame 53)
- DPM3 (dolichyl-phosphate mannosyltransferase subunit 3, regulatory)
- PEX39 (peroxisomal biogenesis factor 39)
- LENG1 (leukocyte receptor cluster member 1)
- ALKBH4 (alkB homolog 4, lysine demethylase)
- ARL6IP4 (ARF like GTPase 6 interacting protein 4)
- RNASEK-C17orf49 (RNASEK-C17orf49 readthrough)
- PET100 (PET100 cytochrome c oxidase chaperone)
- INO80B-WBP1 (INO80B-WBP1 readthrough (NMD candidate))
- CINP (cyclin dependent kinase 2 interacting protein)
- ZMAT5 (zinc finger matrin-type 5)
- MRPL53 (mitochondrial ribosomal protein L53)
- ZFPL1 (zinc finger protein like 1)
